GO term: negative regulation of T cell mediated cytotoxicity directed against tumor cell target
Species: Rattus norvegicus
Database: Gene Ontology annotations
Description: Any process that stops, prevents, or reduces the frequency, rate, or extent of T cell mediated cytotoxicity directed against a tumor cell target.
Identifier: GO:0002853
Synonyms: down regulation of T cell mediated cytotoxicity directed against tumor cell target; down-regulation of T cell mediated cytotoxicity directed against tumor cell target; downregulation of T cell mediated cytotoxicity directed against tumor cell target
Parent terms: is a negative regulation of T cell mediated cytotoxicity; is a negative regulation of T cell mediated immune response to tumor cell; is a regulation of T cell mediated cytotoxicity directed against tumor cell target
Regulates: negatively regulates T cell mediated cytotoxicity directed against tumor cell target
Aspect: biological process
Evidence codes: IDA direct assay

Genes annotated directly (1):
- Muc4 (mucin 4, cell surface associated): involved in, IDA PMID:10232613
